Gene list: Leukopenia
Species: Homo sapiens
Database: Harmonizome dataset DISEASES Experimental Gene-Disease Association Evidence Scores 2025
Description: decrease in no. of leukocytes (Experimental Factor Ontology, EFO_0004233)
Set type: disease
Association: gene-disease associations by integrating evidence from experimental studies
Measurement: genetic association by data aggregation from genome-wide association and other genetic association studies

Genes (14):
- SUCLA2 (succinate-CoA ligase ADP-forming subunit beta)
- MED4 (mediator complex subunit 4)
- NUDT15 (nudix hydrolase 15)
- ANGPT2 (angiopoietin 2)
- MCPH1 (microcephalin 1)
- RPGRIP1L (RPGRIP1 like)
- FTO (FTO alpha-ketoglutarate dependent dioxygenase)
- CPNE2 (copine 2)
- HERPUD1 (homocysteine inducible ER protein with ubiquitin like domain 1)
- CETP (cholesteryl ester transfer protein)
- NLRC5 (NLR family CARD domain containing 5)
- LIG4 (DNA ligase 4)
- TNFSF13B (TNF superfamily member 13b)
- ABHD13 (abhydrolase domain containing 13)
